oxidoreductase activity, acting on CH-OH group of donors
Schizosaccharomyces pombe, Gene Ontology annotations

Catalysis of an oxidation-reduction (redox) reaction in which a CH-OH group act as a hydrogen or electron donor and reduces a hydrogen or electron acceptor.

Identifier: GO:0016614
Parent terms: is a oxidoreductase activity
Child terms with annotated genes: glucose dehydrogenase activity (1); lactate dehydrogenase activity (4); malate dehydrogenase activity (3); oxidoreductase activity, acting on the CH-OH group of donors, NAD or NADP as acceptor (66); oxidoreductase activity, acting on the CH-OH group of donors, cytochrome as acceptor (1); oxidoreductase activity, acting on the CH-OH group of donors, oxygen as acceptor (1); oxidoreductase activity, acting on the CH-OH group of donors, quinone or similar compound as acceptor (1); hexitol dehydrogenase activity (1); (2R)-oxo-acid reductase activity (3); ketoreductase activity (1); (S)-2-hydroxyglutarate dehydrogenase activity (1); (R)-2-hydroxyglutarate dehydrogenase activity (2)
Aspect: molecular function
Evidence codes: IDA direct assay; IEA electronic annotation

Genes annotated directly (1):
- yak3 (aldose reductase ARK13 family YakC, implicated in cellular detoxification from family members): enables, IDA PMID:12359080

Genes annotated directly: enables, IEA (5):
SPOM_SPAC4H3.08, SPOM_SPAC3C7.13C, gld1, zwf1, gcd1

Further genes annotated to more specific terms (63):
- SPOM_SPAC2F3.05C (xylose and arabinose reductase)
- lys12 (homoisocitrate dehydrogenase Lys12)
- fmd1 (glutathione-dependent formaldehyde dehydrogenase)
- idp1 (isocitrate dehydrogenase Idp1)
- SPOM_SPAC3A11.11C (pyridoxal reductase)
- SPOM_SPAC22A12.17C (dehydrogenase)
- rib7 (5-amino-6-(5-phosphoribosylamino) uracil reductase)
- ayr2 (dehydrogenase)
- fmd3 (glutathione-dependent formaldehyde dehydrogenase)
- oar2 (3-oxoacyl-)
- mdh1 (malate dehydrogenase)
- erg26 (3 beta-hydroxysteroid dehydrogenase/delta 5-to-4-isomerase)
- gpd2 (glycerol-3-phosphate dehydrogenase Gpd2)
- SPOM_SPAC750.08C (NAD-dependent malic enzyme)
- ilv5 (acetohydroxyacid reductoisomerase)
- SPOM_SPAC186.07C (hydroxyacid dehydrogenase)
- gut2 (glycerol-3-phosphate dehydrogenase Gut2)
- dld2 (D-lactate dehydrogenase)
- tms1 (hexitol dehydrogenase)
- SPOM_SPCC1450.15 (pig-F/3-ketosphinganine reductase fusion protein)
- mae2 (malate dehydrogenase Mae2)
- akr7 (pyridoxal reductase)
- SPOM_SPAC513.07 (flavonol reductase/cinnamoyl-CoA reductase family)
- SPOM_SPBC12C2.04 (NAD-binding dehydrogenase family protein)
- SPOM_SPBC8E4.04 (aldo/keto reductase)
- adh4 (alcohol dehydrogenase Adh4)
- gnd1 (phosphogluconate dehydrogenase)
- his2 (histidinol dehydrogenase His2)
- gpd1 (glycerol-3-phosphate dehydrogenase Gpd1)
- idh2 (isocitrate dehydrogenase (NAD(+)) Idh2)
- SPOM_SPAC26F1.07 (NADPH-dependent aldo-keto reductase)
- pan5 (2-dehydropantoate 2-reductase)
- SPOM_SPBC28F2.05C (xylose and arabinose reductase)
- gor2 (glyoxylate reductase)
- ayr1 (1-acyldihydroxyacetone phosphate reductase)
- alo1 (D-arabinono-1,4-lactone oxidase)
- idh1 (isocitrate dehydrogenase (NAD(+)) Idh1)
- SPOM_SPAC186.02C (hydroxyacid dehydrogenase)
- aro1 (multifunctional aromatic polypeptide Aro1)
- erg27 (3-keto sterol reductase)
- SPOM_SPAC8E11.10 (sorbose reductase)
- SPOM_SPCC1739.08C (dehydrogenase)
- SPOM_SPAC521.03 (dehydrogenase)
- plr1 (pyridoxal reductase Plr1)
- gua1 (IMP dehydrogenase Gua1)
- gor1 (glyoxylate reductase)
- ifa38 (ketoreductase)
- fas2 (fatty acid synthase alpha subunit Fas2)
- SPOM_SPAP32A8.02 (xylose and arabinose reductase)
- hmg1 (3-hydroxy-3-methylglutaryl-CoA reductase Hmg1)
- SPOM_SPAC186.08C (L-lactate dehydrogenase)
- ser3 (D-3 phosphoglycerate dehydrogenase Ser3)
- SPOM_SPBC215.11C (aldo/keto reductase family protein)
- SPOM_SPCC663.09C (dehydrogenase)
- dhd1 (dihydrodiol dehydrogenase)
- adh1 (alcohol dehydrogenase Adh1)
- leu1 (3-isopropylmalate dehydrogenase)
- SPOM_SPBC30D10.05C (sepiapterin reductase)
- SPOM_SPBC337.11 (peptidase)
- SPOM_SPBC16A3.02C (uncharacterized protein)
- SPOM_SPACUNK4.17 (NAD-binding dehydrogenase family protein)
- SPOM_SPAC19G12.09 (NADH/NADPH-dependent indole-3-acetaldehyde reductase AKR3C2)
- hom6 (homoserine dehydrogenase)
